Organism: Danio rerio
Source: Alliance of Genome Resources disease annotations
Evidence codes: IEA electronic annotation

Associated genes (1):
- akt2 (AKT serine/threonine kinase 2): implicated via orthology, IEA based on AKT2 (Hsa)

Disease: hypoinsulinemic hypoglycemia with hemihypertrophy
An inherited metabolic disorder characterized by neonatal macrosomia, asymmetrical overgrowth, and recurrent, severe hypoinsulinemic hypoglycemia in infancy that has material basis in heterozygous activating mutation in the AKT2 gene on chromosome 19q13.2.
Identifier: DOID:0112263
Synonyms: HIHGHH; hypoinsulinemic hypoglycemia and body hemihypertrophy; HYPOINSULINEMIC HYPOGLYCEMIA AND HEMIHYPERTROPHY
Parent terms: is a autosomal dominant disease; is a Facial Hemihypertrophy; is a hypoglycemia
